Set: rho
Species: Homo sapiens
Database: Harmonizome dataset GeneRIF Biological Term Annotations
Description: rhodopsin. Retinitis pigmentosa is an inherited progressive disease which is a major cause of blindness in western communities. It can be inherited as an autosomal dominant, autosomal recessive, or X-linked recessive disorder. In the autosomal dominant form,which comprises about 25% of total cases, approximately 30% of families have mutations in the gene encoding the rod photoreceptor-specific protein rhodopsin. This is the transmembrane protein which, when photoexcited, initiates the visual transduction cascade. Defects in this gene are also one of the causes of congenital stationary night blindness. [provided by RefSeq, Jul 2008] (NCBI Entrez Gene Database, 6010)
Set type: biological term
Association: gene-biological term associations from literature-supported statements describing functions of genes
Measurement: association by literature curation

Genes (309):
NEWENTRY, ARHGEF17, PRPF31, PTGS2, PDGFD, MYBPH, CDC42, ECT2, SNCG, CHRM3, PXN, WAS, RAP1A, CDKN1A, YBX1, CREB1, MET, F2RL1, PRKCA, AKAP13, LPAR2, TRIP6, FGD4, HRH1, FLNA,
PLEKHG2, PALLD, RACGAP1, PRPH2, GDI1, CHRM1, BTRC, SMAD5, BMP2, SRC, EFNB1, OBSCN, SLC9A3, ITGB8, FIZ1, VAV2, CD4, CNKSR1, KLHL20, ARHGAP35, CDH5, GNA11, PTP4A3, LIMK1, CD40,
ROCK2, BNIP2, KCNMA1, PARVA, PANX1, CASP3, LPAR1, DAPK3, PAK4, CSF2, FRMD7, MSN, DOCK10, IGF2, PLCB2, RHOV, F2, PAX3, PARD6A, FYN, VEGFA, PTEN, P2RY12, PIKFYVE, RTKN,
DEF6, ALCAM, CHUK, PAK1, SEMA3F, RHOB, BMP4, KDR, TAX1BP3, VASP, PKP4, FHOD1, EDN1, NME1, HGF, RND3, TES, RP1, PLXNB2, ARHGEF2, SMAD1, MTMR3, AURKA, PLD1, DIAPH3,
MYLK, CBLB, EPHB3, TAOK1, EZR, VAV1, GNA12, NTRK1, ELMO2, CDC42BPA, BCR, LPAR3, KIF23, LGR5, CDH1, ROCK1, S100A4, CDKN1B, RELA, STIP1, RAC1, ICOS, RAC2, PIK3CA, PIN1,
ARHGEF10, CXCL8, IMPDH1, BMPR1A, RHOD, IL16, VCAM1, YWHAZ, TERF2IP, TBXA2R, CTNND1, IL2, DGKZ, STARD13, CD82, MTOR, RHO, TNF, PLXNB1, RHOA, SYNPO, KCNJ2, HRAS, RAPGEF3, MYOC,
P2RX1, ESRRA, NAV1, SMURF1, TRPC1, S1PR3, TJP1, RND1, DOCK6, ARAP3, CHRNA7, SMAD7, SHANK2, MRTFA, RALBP1, PAX6, ILK, TSC1, RASIP1, UTS2, AKT1, RHOG, PLAT, CCN2, ARHGDIA,
AQP1, MTA1, SNAI1, HIF1A, PTK2, APP, STK25, NME2, MAPK3, FAS, CTNNAL1, FSCN1, TGFB1, P2RY1, VAV3, ATM, ITGB1, RHPN2, ARHGEF4, MAPK8, CASR, RHOC, RASAL2, SNAI2, TNC,
ARHGEF11, KISS1, DNM1, RASA1, EDNRB, ARHGAP21, BCL2, PLK1, CDC37, ARHGAP31, RAP1GDS1, SMAD9, RRAS, IGFBP1, ARHGAP20, RHOQ, TTC7A, NRBP1, GNA13, ARHGAP8, RHOJ, ARHGEF12, P2RY2, MIR122, AQP4,
FZR1, SMAD4, YBX3, ARHGAP1, TRIO, DIAPH1, ARHGDIB, CD28, RPGR, ARHGEF10L, TGFB2, NFKB1, ARHGEF7, TERT, CBL, ARHGAP5, ITPR1, ARHGAP32, PAK2, PKN2, PRKG1, ANGPT1, F3, PTPN12, CDK1,
AQP9, F2R, RAPGEF2, ADGRB1, GNB3, ARHGEF18, PTGFR, DAAM1, CSPG4, RAP1GAP, HMOX1, STAT3, MAP3K11, TM4SF5, GNAI1, ITGA2, ICAM1, ARHGEF25, GNAQ, ARHGEF1, NRL, PDCD10, BACH1, KRT4, S1PR2,
LIMK2, CDC42EP2, RHOH, ACTA2, MCF2, ACTA1, PIK3CG, SRF, SMARCB1, PTPN11, ARHGEF26, S1PR1, CXCL12, NF1, EPHA3, KLF4, ITGAV, RHOBTB3, YWHAQ, CDH4, ADGRE5, FGD1, IGF1R, NFE2L2, ARHGEF16,
LGALS8, MAPK14, MAPK1, IL6, MYH9, DLC1, PRKACA, CAV1, RICTOR
